TGIF2 (TGFB induced factor homeobox 2)
Homo sapiens, ChEA3 tissue library, skin

Content: genes co-expressed with the factor in samples of this tissue

Co-expressed genes (300):
ADD2, SNRPN, IGF2BP1, ARID3B, LIN28B, CBX2, FSD1, LDHB, SALL2, FAM131B, CAMKV, SALL4, MSH2, RCOR2, TUBB2B, NIPSNAP1, CECR2, TRIM71, OGDHL, VASH2, TUNAR, PDZD4, KLHL23, MAD2L2, RIMS4,
LIN28A, PATZ1, CENPV, ACVR2B, GALNT17, AASS, ZFP42, PHF21B, VRTN, SEPHS1, ORC1, CRIPTO, BEND4, PRDM14, USP44, RP11-554D14.2, KIF1A, GABRB3, NR6A1, ZIC3, EHMT2, CENPVL1, RP11-141O19.1, ZIC5, IGF2BP3,
PHC1, CRYGEP, CACNG5, SLC29A2, CALB1, PDE9A, KIF5C, ERVMER34-1, ZNF695, CRIP3, ZIC2, UNC13A, ZSCAN10, RAB17, SYT6, SLC2A3, FGFR4, ZDHHC22, PIPOX, PHC1P1, CRABP1, CNTNAP2, NKAIN1, HNRNPC, IGSF1,
ENHO, DNMT3B, CBS, UNC5D, SET, KDM1A, BNIP3P9, ADSL, TMSB15A, KCNQ2, SYT1, OTX2, MSH6, ZNF589, CHCHD3, HSP90AB1, PAICS, KIRREL2, MSX2P1, NUDT10, TAFA4, CD200, KNOP1, SHD, L1TD1,
PRSS44P, GRID2, NMRK2, NLN, TRIM24, CRMP1, PIM2, GAL3ST3, PIF1, IL17RD, KLKB1, SCAMP5, PSIP1, NASP, CRYGB, ZMYM3, MAGEL2, JPH3, CENPH, HIC2, PROM1, LARP7, RPL39L, MEX3A, TMEM178B,
TERF1, ZDHHC19, YBX2, BEX3, TEAD2, PODXL, CCDC177, SEPTIN3, KLHDC7A, ADCYAP1R1, C16orf96, FGFBP3, CHST4, RAB39B, RAB39A, SLC7A3, RP5-1155K23.4, FZD5, SCN4A, PCDH11X, ILF2, ALPL, MSANTD3-TMEFF1, COA4, PFAS,
JAKMIP2, C13orf42, RND2, CNMD, CELSR3, MYCLP1, CCDC92B, NPM1, SUPT16H, B3GNT7, PCYT1B, USP28, CTD-2561J22.2, RNF2P1, PARP1, GLDC, GPI, ZNF423, SINHCAF, CLDN6, PODXL2, NUP210, ENTREP2, MCRIP2P1, TMEM132B,
PRMT1, SNRNP40, RASL11B, PRM1, BRSK2, PNMA8A, UGP2, PROKR1, HACD3, B3GALT1, TET1, LAPTM4B, NLGN4X, SH3GL3, KCNG3, CCNB1IP1, LRRN1, PPM1E, SCG3, CCNJL, CCNG1, RAB3C, COL26A1, LL0XNC01-16G2.1, SEMA6A,
HPCAL4, HSPE1, POLR3G, IGLON5, ITLN2, MDH1, BUB1B, GNG4, RIMKLA, RAC3, GINS1, PABPC1L2B, TIMELESS, LRRC3B, SARNP, GDF3, JPH4, CACNA1I, DPEP3, SF3A3, NLGN3, HDAC2, WSCD1, XRN2, HIP1,
MYH10, IGDCC3, SYT3, DEPDC1B, MYCN, SMO, LHFPL4, N4BP3, NXPH2, BEND3, C19orf84, ATP1A3, GABRA5, SNRPA, SOX2, RP1-302G2.5, BCAT1, MAPK8IP1, LRFN2, NANOG, GCSH, RP11-240B13.2, CACNG7, NUTF2, TIMCC,
IGFBPL1, PGD, ANKRD18CP, NXPH1, XRCC5, GPC4, ETV4, ISYNA1, NAE1, GH2, FREM2, ATCAY, PLPPR3, SNRPF, LA16C-349E11.1, ENO1, PRDX1, ATP5MC2, EARS2, PMF1, GPR19, PVALB, SMPDL3B, COL2A1, RAN,
PLEKHG4B, ACP1, TEX15, HMGB3, NINL, FIMP1, CHST8, PGAM1, HLTF, TIMM17B, FIGNL2, PRSS46P, HRH3, RP11-420K14.3, MYOZ3, GHRHR, LCK, ZNF496, ASB12, ABCB10P1, TUBB, EFNA2, FAM124A, TRIM28, HAUS1
